Term: thoracic aortic aneurysm
Species: Homo sapiens
Database: DISEASES (Jensen lab), experiments channel; confidence from 1 to 5
Description: An aortic aneurysm that is located in the thoracic aorta.
Identifier: DOID:14004
Synonyms: thoracic aortic aneurysm and aortic dissection; THORACIC AORTIC ANEURYSM OR DISSECTION; Thoracic Aortic Aneurysms; Thoracic Aortic Aneurysms and Aortic Dissections; Thoracic Aortic Aneurysms and Dissections; thoracoabdominal aortic aneurysm
Parent terms: is a aortic aneurysm

Genes annotated directly: confidence 2, TIGA (7):
- CDKN2A (cyclin dependent kinase inhibitor 2A)
- CDKN2B (cyclin dependent kinase inhibitor 2B)
- CEP152 (centrosomal protein 152)
- DMRTA1 (DMRT like family A1)
- DUT (deoxyuridine triphosphatase)
- FBN1 (fibrillin 1)
- TCF7L2 (transcription factor 7 like 2)

Genes annotated directly: confidence 1, TIGA (9):
GNG2, LRRTM3, GALR1, ZNF236, FRMD6, CTNNA3, ANKRD44, MBP, SF3B1
